Phenotype: normal cellular pH
Species: Schizosaccharomyces pombe
Database: PomBase single-locus phenotype annotations
Description: A cell phenotype observed in the vegetative growth phase of the life cycle in which the measured intracellular pH is normal (i.e. indistinguishable from wild type).
Identifier: FYPO:0001158
Synonyms: normal cellular pH during vegetative growth; normal cellular pH level
Parent terms: is a normal vegetative phenotype; is a vegetative cell phenotype

Genes whose perturbation gives this phenotype (2):
- ste20 (target of rapamycin complex 2 subunit ste20): ste20-3 (unknown, Not assayed or wild type, cell growth assay) PMID:10467002; ste20delta (deletion, cell growth assay) PMID:10467002
- pma1 (P3-type proton ATPase Pma1): pma1-L18 (amino_acid_mutation, Not assayed or wild type, cell growth assay) PMID:20829365
